GO term: transcription initiation at RNA polymerase I promoter
Species: Bos taurus
Database: Gene Ontology annotations
Description: A transcription initiation process that takes place at a RNA polymerase I gene promoter. Ribosomal RNAs (rRNA) genes are transcribed by RNA polymerase I.
Identifier: GO:0006361
Synonyms: transcription initiation from Pol I promoter; transcription initiation from RNA polymerase I promoter
Parent terms: is a DNA-templated transcription initiation; part of transcription by RNA polymerase I
Child terms with annotated genes: RNA polymerase I preinitiation complex assembly (7)
Aspect: biological process
Evidence codes: IBA biological aspect of ancestor; IEA electronic annotation; ISS sequence or structural similarity

Genes annotated directly (4):
- CAVIN1 (caveolae associated protein 1): involved in, IBA; IEA
- LIPE (lipase E, hormone sensitive type): involved in, ISS PMID:9582279
- POLR1G (RNA polymerase I subunit G): involved in, IEA
- RRN3 (RNA polymerase I transcription factor RRN3): involved in, IEA; IBA

Further genes annotated to more specific terms (7):
F1MP59, G3N2A6, SMARCA4, SMARCB1, TAF1B, TAF1C, TBP
